Organism: Mus musculus
Source: MSigDB 2026.2.Mm, Mammalian Phenotype Ontology

Members (55):
Adcyap1 Zbtb20 Cacna1c Rgs16 Ins2 Pck1 Agrp Plin1 Pnpla7 Hnf4a Ncor1 Mgll Cd36 Acacb Klb Scd1 Hadh Prkag2 Hmgcs2 Ppara Slc27a5 Txnip Tnks Cltrn Ffar3
Edn2 Acot13 Fgf21 C1ql4 Sod2 Srebf1 Arrdc3 Bcat2 Or10p1 Apoc3 Klf15 Mpc2 Hadha Sox17 Oxct1 Gpam Lepr Glis3 Slc2a4 C1qtnf12 Pptc7 Pygl Lmna Cnot6l Phkb
Bag3 Pex11a Epm2a Cidec Pdk4

Gene set: MP_ABNORMAL_CIRCULATING_KETONE_BODY_LEVEL
aberrant amount of acetoacetate, 3-hydroxybutyrate (beta-hydroxybutyrate) and/or acetone in the blood, which are produced by fatty acid and carbohydrate metabolism and seen in conditions such as starvation and diabetes mellitus
Exact source: MP:0003457
